Organism: Homo sapiens
Source: Enrichr library Rare Diseases GeneRIF ARCHS4 Predictions
Set type: genes associated with a disease
Resource: https://www.ncbi.nlm.nih.gov/gene/about-generif

Genes (200):
PLEKHO1, ELF4, EPSTI1, CD68, IFIT3, HCLS1, NOD2, PILRA, LILRA6, IER3, TICAM1, LGALS9, TRIM22, ADAM8, CYTH1, RHOG, GPR84, PLEKHO2, WAS, CD53, CMPK2, EFHD2, OASL, ADPRH, HLA-DRB1,
TCIRG1, HELZ2, SLAMF1, SLC15A3, SRC, SIGLEC1, NCF1B, FFAR3, IRF1, STAT5A, DTX3L, IRAK2, ELL, PARP14, CD40, TNFSF9, FCGRT, SIGLEC9, SAMD9, TNF, EMILIN2, AQP9, NLRC5, PML, N4BP1,
VAV1, GPSM3, ZC3H12A, PRKCD, NCF1, HLA-B, NIPAL4, IL1RN, ZNFX1, NFKBIE, LCP2, GPR132, RSAD2, LITAF, LAP3, NCF2, PTPN6, TNIP1, IL15RA, IL10RA, NFKB1, STAT6, CEBPB, ACOD1, PFKFB3,
CYBA, SOD2, PPP1R18, LILRB2, TNFAIP2, CD274, ITGAX, SPHK1, STX11, CTSZ, RIPK1, IRF5, TGFB1, OGFR, GRN, CYTH4, SLC2A6, THEMIS2, IL10, HLA-A, SOCS3, RELB, IFI44, SBNO2, ACSL1,
TLR8, CD80, PTGS2, CSK, TNFRSF14, SLC43A2, LILRB4, TYMP, IRF9, MSC, LILRB3, GBP1, AP5B1, ARID5A, EHD1, CCR5, CASP5, PIM3, OAS3, TAP1, HCK, PIK3AP1, APOBR, IFNGR2, IFI35,
IL27, DUSP5, OSCAR, ISG15, RNF19B, MYD88, SOCS1, CD4, TNFRSF1B, ADORA2A, MX1, TRIM21, TRAF1, OAS2, PLAUR, IRF7, SMAP2, LILRB1, ADAR, DDX60L, IFIH1, TRIM25, BATF2, MYO1G, TNFAIP8,
HLA-E, AMPD3, LCP1, ISG20, RPS6KA1, TLR2, CTSS, GRAMD1A, PARP12, NFKB2, MYO9B, GMIP, IFIT2, SQOR, FMNL1, NCF1C, CCR1, VASP, OAS1, MGAT1, NINJ1, MAPKAPK2, MX2, PTPN1, UNC93B1,
ICAM1, MMP19, MAN2B1, STAT1, DRAM1, PIK3R5, SPI1, BCL3, NEURL3, RAB35, MOB3C, RASSF5, GBP2, RAPGEF1, LAPTM5, SLAMF7, CCRL2, ARHGAP30, PARP10, NADK, SECTM1, DHX58, ADGRE2, LYN, ARAP1

Gene list: Togaviridae disease
